# hypotonia-cystinuria syndrome

Organism: Mus musculus
Source: Alliance of Genome Resources disease annotations
Evidence codes: TAS traceable author statement

A syndrome that has material basis in homozygous deletion on chromosome 2p21 that disrupts the SLC3A1 and PREPL genes. The deletion ranges in size from 23.8 to 75.5 kb. Itis characterized_by neonatal and infantile hypotonia and failure to thrive, cystinuria type 1 and nephrolithiasis, growth retardation due to growth hormone deficiency, and minor facial dysmorphism.

Associated genes (1):
- Camkmt (calmodulin-lysine N-methyltransferase): implicated, TAS (Camkmt<tm1Rpav>) PMID:25548191

Identifier: DOID:0060858
Synonyms: cystinuria with mitochondrial disease
Parent terms: is a chromosomal deletion syndrome; is a intellectual disability; is a mitochondrial metabolism disease; is a Muscle Hypotonia; is a Craniofacial Abnormalities; is a cystinuria
